Phenotype: Sternal punctate calcifications
Species: Homo sapiens
Database: Human Phenotype Ontology gene annotations
Identifier: HP:0006637
Parent terms: is a Abnormal sternum morphology; is a Ectopic calcification

Genes with this phenotype in their diseases (1):
- LBR (lamin B receptor): Greenberg dysplasia (OMIM:215140)
